PIMASERTIB
Homo sapiens, DGIdb

Targets (8):
- BRAF (B-Raf proto-oncogene, serine/threonine kinase): ClearityFoundationBiomarkers, JAX-CKB
- KRAS (KRas proto-oncogene, GTPase): ClearityFoundationBiomarkers
- MAP2K1 (mitogen-activated protein kinase kinase 1): inhibitor; CancerCommons, ChEMBL, ClearityFoundationClinicalTrial, MyCancerGenome, TALC
- MAP2K2 (mitogen-activated protein kinase kinase 2): inhibitor; ChEMBL, ClearityFoundationClinicalTrial, MyCancerGenome
- NF1 (neurofibromin 1): ClearityFoundationBiomarkers
- NRAS (NRAS proto-oncogene, GTPase): JAX-CKB
- PIK3CA (phosphatidylinositol-4,5-bisphosphate 3-kinase catalytic subunit alpha): JAX-CKB
- TP53 (tumor protein p53): JAX-CKB
